Organism: Rattus norvegicus
Source: Gene Ontology annotations
Aspect: biological process
Evidence codes: IBA biological aspect of ancestor; ISO sequence orthology

Genes annotated directly (1):
- Cd4 (Cd4 molecule): involved in, IBA; ISO

GO term: helper T cell enhancement of adaptive immune response
Positive regulation of an adaptive immune response mediated via cytokine production by helper T cell.
Identifier: GO:0035397
Synonyms: provision of T cell help
Parent terms: is a positive regulation of adaptive immune response based on somatic recombination of immune receptors built from immunoglobulin superfamily domains
